Kinome_1064
Homo sapiens, DSigDB

Evidence: kinase inhibitor profiling, Roche panel

Targets (4):
- CDC7 (cell division cycle 7): Ki 12.5893 nM
- GSK3A (glycogen synthase kinase 3 alpha): Ki 3.98107 nM
- GSK3B (glycogen synthase kinase 3 beta): Ki 3.16228 nM
- CLK4 (CDC like kinase 4): Ki 6.30957 nM
